exogenous lipid antigen binding
Sus scrofa, Gene Ontology annotations

Binding to an exogenous lipid antigen (examples include microbial lipids and glycolipids).

Identifier: GO:0030884
Parent terms: is a lipid antigen binding
Aspect: molecular function
Evidence codes: IBA biological aspect of ancestor; IEA electronic annotation

Genes annotated directly (4):
- CD1.1 (CD1 antigen): enables, IBA
- CD1B: enables, IBA
- CD1D (CD1d molecule): enables, IBA; IEA
- CD1E (CD1e molecule): enables, IBA
